microRNA set: MKKS
Species: Homo sapiens
Database: miEAA, miRTarBase mature

microRNAs (24):
hsa-miR-140-3p, hsa-miR-204-5p, hsa-miR-211-5p, hsa-miR-221-3p, hsa-miR-222-3p, hsa-miR-224-3p, hsa-miR-3124-3p, hsa-miR-3692-3p, hsa-miR-374c-3p, hsa-miR-412-3p, hsa-miR-4287, hsa-miR-4469, hsa-miR-4639-3p, hsa-miR-4685-3p, hsa-miR-4694-3p, hsa-miR-4778-3p, hsa-miR-522-3p, hsa-miR-6079, hsa-miR-671-5p, hsa-miR-6754-3p, hsa-miR-6828-5p, hsa-miR-6837-3p, hsa-miR-6867-3p, hsa-miR-7113-3p
